# BL1741 (CDK7)

Organism: Homo sapiens
Source: Harmonizome dataset NURSA Protein Complexes
Set type: protein complex
Association: protein-protein complex associations by identification of protein in complex recovered using IP-MS
Measurement: protein complex by immuno-precipitation followed by mass spectrometry

Genes (192):
CCAR1, TMTC4, HSP90AB1, KLC3, EIF4A3, ACTL6A, HNRNPU, CRYBG1, RPS4Y1, GEN1, TRRAP, RFC4, LMNA, HNRNPK, PHF8, RUVBL1, RFXAP, NOLC1, HSPA1L, SH3KBP1, RXRB, RIF1, PDS5A, KIF22, TUBB2B,
TARDBP, U2SURP, LZTS3, TUBB, ECT2, HSPA8, CHERP, DDX17, PCMT1, TRIP13, KHDRBS1, GTF3C1, TUBA1B, QKI, POLR1G, ELF4, SMC4, U2AF1, ZNF106, TOP2B, HSPA1B, EFTUD2, PCBP1, TPX2, POFUT4,
GIMAP8, COPZ1, PARP1, XRCC6, TENM1, RANGAP1, GTSE1, HSPA6, RFC5, HLTF, DDX21, UBR5, PCBP2, CNOT1, POLR1A, NUP107, RFC3, GTF2I, CCAR2, CAPZA1, IQGAP1, TUBB3, DDX19A, RFX5, SYMPK,
WIZ, CHD8, DDX52, HSPA2, ARF4, GTF2IRD1, CAPZB, RPRD2, TUBB2A, DNM2, TPR, RPS27A, EEF1A1, ACTR5, EIF4A2, RAVER1, SMARCA4, DDX5, RFC1, KIF2C, MAD1L1, DDX39A, UBQLN1, KIF23, CLASP2,
TANC1, SPTBN1, SMARCC2, CTNND1, API5, PRPF19, ZBTB21, DSP, SCAF4, HDAC1, TUBB4B, RACGAP1, GRB10, EEF1A2, TUBB6, XPO1, TOP2A, DNAJA1, HSP90AA1, TRIM21, POLR1C, NPM1, PIAS2, KIFC1, CAPZA2,
HSPD1, RFC2, HSPA1A, EIF4G1, ORC3, DIDO1, CLTC, FKBP15, PIBF1, RPS8, EP400, ACTC1, TAF6, RBBP5, WRNIP1, CD2AP, RPA2, RBM28, RBBP4, DDX47, HNRNPM, TCOF1, CHTF18, NUMA1, PRPF40A,
HSPA5, ABCC6, KDM1A, POLR3E, DCD, TUBA1C, RUVBL2, TUBA3E, HSPB1, TRIM28, POLDIP3, DDX50, PTBP1, NUP98, SNRNP200, MATR3, DDIT4, NUP133, DDX46, LAS1L, HCFC1, MTA2, RBM25, BCL6, ARHGEF2,
RFXANK, MKI67, KPNA1, SMARCA1, GATAD2B, SEPTIN9, RPA1, NOP56, COIL, VIM, ANLN, DDX3Y, HELLS, GTF3C2, C4B, RPL7A, ROCK1
